Organism: Mus musculus (genes given as human orthologs)
Source: Harmonizome dataset Allen Brain Atlas Adult Mouse Brain Tissue Gene Expression Profiles
Set type: tissue
Association: gene-tissue associations by differential expression of gene across tissues
Measurement: gene expression by in situ hybridization

High expression (982):
MMRN2, DYNLT2B, RGSL1, MBL2, ANO4, PBRM1, TECR, TTI2, NT5DC1, FOXD2, TYMS, NOD1, SMARCA2, STIL, EPPK1, FBXO27, MEN1, LOC101928991, RNF168, UNCX, LRRN4, PIGX, LSP1, GPX5, SH2D4A,
ANGPTL2, METTL24, THOC7, ZNF707, DCAF15, ARPC1B, IL21R, SLC11A2, PIGB, GJA3, XKR9, PAPLN, CDKL4, SCARB1, IHH, KAT2B, ITGB1BP2, LZIC, GNE, RRM1, BAG2, SIT1, MYLK4, CMTM2, LSM1,
FLT1, BBS2, GFUS, CCDC102A, PTRHD1, ZNF326, GHSR, RAB32, NXNL2, MPP1, PAK4, BABAM2, PGP, STAT2, UBD, ATIC, NUBP1, TMEM267, ASIC5, ZBTB7C, YWHAZ, SHROOM2, OR51I2, MSH2, ADAM32,
EPHB2, ATP5MC1, MYO1G, LATS1, ASB6, ADAMTS14, HOXC11, FUT1, NYNRIN, WNT2B, NKIRAS2, TBXT, ZNF519, PDZK1, PAX7, SMIM20, NIPA2, HOXC6, GHRH, LRRC3C, PKD1L3, ASTE1, HMGXB3, BICDL1, ARID3A,
FUCA2, KMT2B, GLB1L3, DOP1B, GALNT12, MRM3, MSX2, ACBD3, CCDC174, ABCF1, PTGR1, HMGCLL1, KBTBD3, SLC4A8, LIPE, NMRAL1, VEPH1, PPM1K, TLR5, SMU1, LMAN2, STK31, HAO1, ZNHIT1, RPAP1,
PRELID3A, ZNRF2, UBE2R2, PRKD1, MRE11, SCAMP3, HS3ST1, RBP2, ZNF24, ACAD9, AANAT, NME2, GLT1D1, TYW2, ZMPSTE24, SLC15A5, WEE2, C1QL4, TRPV6, EPHX3, ADORA3, SFMBT1, TRIM72, DIPK1A, PRAM1,
FKTN, GARIN2, PALB2, RBMS1, MATN3, PRKAR2A, ARHGEF10, NDUFB10, IMP3, URB2, EIF5, TCEANC2, MRPL10, PIKFYVE, LY75, CBY2, AQP9, E4F1, BBC3, SLFN5, CCDC121, ZFP1, NAA10, ZBTB1, CHRNE,
DCP2, TK1, XPO5, CHPF, TRMT1L, MREG, QTRT2, ADAM9, GPR157, VWA2, AIMP1, NFAM1, AEN, EIF4B, ZBTB7A, ZBTB40, KCNJ1, SLC25A10, P2RX3, ADCY10, PIK3CG, ATG14, DNMT3A, OPN4, RGS10,
PHKG1, MTF1, SLBP, NOXRED1, ELMOD2, LMLN, RD3, TBC1D5, ANGPTL6, MTDH, NSUN5, PIGZ, PIGG, HOXB6, ZSCAN22, ARL4C, EPM2A, ZNF444, GFI1, SDR16C5, TIRAP, CCDC68, GLB1L, STBD1, SYMPK,
BUB1B, LLGL1, CDCP2, NEUROG3, PAPSS1, R3HDML, TUBB4A, ST6GALNAC1, ASB5, PRRX2, KAZALD1, TRAPPC2L, ATP9B, FOLR2, ANKRD60, ZNF654, ARAP3, TAF1B, FASTKD1, DMXL1, EIF3D, PAX9, KDM5D, TAT, GFOD2,
CD22, GSDMD, BPNT1, CCDC83, SGPL1, STOX1, ALDH3B1, TCERG1L, GSC, REPS1, PMS1, STARD9, LCN10, PDCD11, TAOK3, TBX20, ZNHIT2, HLX, CYP26B1, WNT4, TRAF3IP3, KCNA10, NR1D1, TIGD4, OR13G1,
TMEM231, HNF1B, C12orf60, ECM1, KANK1, PPP1CB, SCFD1, CD46, TMEM65, SZT2, ZNF502, VWC2L, ANKRD12, ZFP2, ARHGEF40, FMR1, RARA, AKAP7, POFUT4, TPRKB, RASEF, TLK2, SYNRG, MDGA1, NAIF1,
GPR150, ANKRD28, SLC34A2, AGAP3, RASSF5, RIN2, PPP4R1, RYR2, MAGEA10, KCNA7, XPA, ARL8A, DDIT4, CLN8, TSPO, SCAND1, ZBTB21, BMP2K, STAB2, WDR5B, FARSA, TGFBR2, DOK7, ZBTB25, FBXO46,
CAPN5, ASGR1, TULP4, ADAMDEC1, NEURL4, RWDD2A, CLTA, RNASEH2B, PLXNB3, BCL6B, ZNF559-ZNF177, MRPL19, FGFR2, TGM6, NAALADL1, SRPK3, CCKAR, PARD6A, SH3BGRL, NAPEPLD, CRPPA, OR6B1, CSDE1, SHLD1, HOXC4,
HOXB2, MRPL20, TRPM5, FZD2, TCEA3, ZMAT1, CYSLTR1, GSTM3, GPR152, SNX19, TXLNG, MRPS6, CDCA4, MRPL43, MYC, FANCA, SHB, PLK1, PXN, SLC27A2, LYZL6, HS6ST1, ZNF618, NRF1, RAD17,
EBNA1BP2, CTF1, OR51S1, G0S2, SRPRB, DDX28, GCGR, OPHN1, LOC100130301, SPATA9, HES2, DNAI7, KRT73, CLTB, C18ORF21, HIKESHI, FREM2, SKAP1, MCC, POLR3A, TCF7L1, EIF5B, RASSF4, NUAK2, MIDEAS,
CRLF2, GABPB1, SPIN4, ITPR2, TMEM25, MAP3K4, CRYGB, SDR39U1, RTL8C, MOS, SLC6A16, VPS4A, OTUD6B, FADS3, MARVELD2, TMPRSS5, VDAC3, SYNCRIP, TCP11L1, POGLUT1, KPNA4, TATDN1, NOL7, GALR2, CAMSAP3,
DHX38, E2F6, PLS1, BMAL1, ITGAX, FAM90A1, OR11A1, HOXB5, TMEM54, HMGCL, ARL6IP6, IL17A, FKBP2, F11, CLINT1, CNTNAP1, SNRPB2, PNKD, P2RX5, CYP4F8, CR1L, PSTPIP2, GSDME, MAP3K12, SGCA,
CYP2F1, MIMS1, NIT1, TAS2R1, MPLKIP, HYCC2, STPG3, PEX14, NCDN, SSTR3, GPR180, NFKB1, SLX4, PALS1, BATF2, DUSP28, DBT, GPR108, HLA-A, BRICD5, AZIN2, TFRC, NLRP10, GNAT3, TBC1D31,
ITGA10, MARF1, ELOVL2, KCNS3, ZNF446, KMT5A, PHRF1, IDO1, PIH1D1, XKR8, ACACB, KLHL24, STX6, ABCC2, ADGRG3, COA3, KCNJ8, POLR2M, ALS2CL, COMMD9, SLC22A15, ATP23, CYP24A1, SLC6A14, EFEMP2,
KIAA2013, GOLT1B, MAP3K11, PTPN21, NOD2, UBQLN2, TFDP2, RNF223, BFSP1, FARSB, DNAI2, CIMAP1D, NCAPD2, ELOVL6, CPNE1, COL14A1, EPHA3, DRC7, CYP2R1, RSAD2, TRIM35, NKIRAS1, MTX1, TJAP1, KPNA1,
CD48, IGSF6, LSM3, MPC1, HPD, C1QTNF5, MAEL, PLEKHN1, MYB, TXN, DNAAF11, METTL15, ASB11, ASAH1, EAF1, VSX2, SELENOI, EIF4G2, CCNB3, LRRC27, CCDC47, TEX46, ART5, PFKFB3, PYGO2,
TEAD1, TMEM62, CLHC1, CERS3, RND1, ARF5, PAM16, CLPTM1L, CHMP3, SESTD1, STK11IP, MVB12B, TFEC, SEMA4A, EML1, RTN2, ZBTB18, PFAS, HLTF, GLIS2, CPN2, PRSS56, EME1, PHF8, NKRF,
KARS1, STAT3, NFE2L2, OSTC, BCL2A1, PLG, HAS3, KLRG2, ATAD2B, PFN2, SMAD6, SPTLC2, HCK, TNFRSF12A, LYSMD1, NEURL1B, PCSK7, RPRD2, THTPA, ENAH, TRAF2, TSEN54, ADCY3, MCUB, SLC38A2,
LDAH, PI4K2B, STXBP1, DOK4, GAL3ST4, FAM169A, BMPR1B, BIN1, COQ3, BEX3, XBP1, RUNDC1, ZCCHC2, GPR143, BPIFB6, VSNL1, PSMC1, IL21, ADRM1, MED4, DHRS3, GPHN, MME, EXOSC1, CD151,
APH1A, CDK2AP1, FRMD5, TXNRD3, DHDDS, SMCR8, ADGRE1, ITPR3, ZNF592, RAD52, NINJ1, MCF2, ERGIC2, CRACR2B, SPDL1, LEPROTL1, LRRC14, FABP6, TSSK3, RAN, MPZ, FDX1, ARTN, TCIRG1, KCNQ2,
SMG6, TGFB1I1, CEP162, EFNA3, LIG1, TGIF2LX, VIP, RPS18, YLPM1, WNT3, RNF208, FGF8, GABRA2, DTD1, PREB, MVD, TMEM80, AUNIP, PSTK, NFATC4, SAXO2, CNDP2, NUDT15, SLC5A2, GSKIP,
TXNDC15, AMN, CBLIF, KPNA2, TIMM17A, CMPK2, LIMK2, HECTD1, SLC35B4, PLA2G4D, SH2D1A, MRPL58, CRB2, ING1, DNAJB7, OPTN, RMND5A, GPATCH11, SELENOO, PNPLA6, YWHAH, SNX8, TSC22D4, SPATA16, PIGO,
CCR2, RAB2B, TRPM2, MINAR1, POC5, RPL13A, CAMSAP1, HOXB9, SLC35B2, PARP16, LOC100505478, C2CD4A, NR1H3, ZFP36, PILRA, SEPTIN14, ZFAND1, MOB3C, ATG9A, GNAT1, RND2, SLC2A3, COL6A6, EHMT1, CORO6,
UBLCP1, RRM2, LRRIQ4, TIMM23, DLX5, FLT4, DDX60, ALPL, ITGB4, EEA1, SIAH3, CCDC63, OAS3, ELOA, IL15RA, UBE2N, JAKMIP2, KDM2B, UFSP2, CWC22, ARHGEF12, EEF1E1, HOXA2, STC1, ILRUN,
RARRES1, SPACA3, SLC34A1, TNNI3, KATNIP, RTF2, MRPS33, VPS29, TFAP2A, KRT27, C1orf52, AAMDC, ATP4A, TMEM114, CTR9, FAM168B, BTNL9, TTC4, VAC14, LHX4, MGMT, PAK2, CRISPLD2, MMD2, ALDH1L1,
CNTN2, CTDNEP1, ADAMTS5, ABCD1, ERMARD, SLC12A8, ITPRIPL1, HSCB, SLC5A1, CAPN3, LVRN, SART1, RANBP10, LGSN, RIPPLY2, ADGRG6, PPARGC1B, NMB, OSBPL7, MAT1A, GPR155, SMG9, BBOX1, BPIFB3, GUCY2D,
PGAP3, ZSCAN10, COPG2, SDF4, DNAJC8, LOC100132146, RIOK3, SOX11, BCL2L15, SUGCT, GGCX, POU2F1, GLRX3, OSGEPL1, PLEKHH2, NAT1, CHRNA9, HARS1, ELAVL2, NUP54, RFK, N4BP3, GUSB, DCUN1D4, KGD4,
STIP1, QRICH2, ADAM17, MBNL3, DIO1, RAD54L2, PPM1J, DTWD2, CTDP1, DNMT3B, JUNB, LSM4, VARS2, GIP, ZNF518B, NEB, WNT1, LRRFIP1, FFAR4, PRICKLE3, ATXN2, DCUN1D5, BHMT2, TRIP4, TUBE1,
GPR179, AARS1, DYNC1I1, CCDC80, ATP6V0E2, ZNF48, DIP2A, PTPN18, CCDC34, C1QBP, SYT15, ZW10, SLC36A4, ZNF711, NAT10, RABGAP1, MTERF2, BRAT1, TICRR, CASS4, TP53BP2, GNG11, SLC9A8, TEFM, RBIS,
RSAD1, ARRDC2, BMP5, BBS10, MTHFD2, OCRL, MLXIPL, LRRCC1, GLIS1, SLC39A6, ANKS6, GGN, CCL1, TWIST1, APP, MSGN1, SIGLEC9, PRLHR, GTF3C6, HJURP, SLC25A25, TXNDC9, ITSN2, PCYT1B, NCCRP1,
KLC2, SLC35G1, HPN, BBIP1, DND1, COPA, ERICH6, SLC9A1, HELT, ASPG, YWHAB, UBXN7, CBY3, CNNM2, GATM, SPNS2, MAD1L1, AGAP1, NOXA1, GADD45GIP1, PHLDA2, MMAA, XIRP2, PRR18, MRPS22,
PNPLA1, KATNBL1, PYCR1, HABP4, CHRNB1, LCOR, OTOG, CTHRC1, IL7, TNF, FOXD3, PEX26, QPRT, LENG1, C4orf50, TBX21, MACROD1, WASHC1, VPS37A, MRPS21, NR2C2AP, SEPHS1, FAM162B, OLA1, ABCC1,
SH3PXD2B, AKAP3, RAX, CYP7A1, PANK4, PNCK, PCDHA4, OAS1, METTL5, RELA, TMEM232, EPS8L3, OSTM1, UBE2V1, C12orf71, DMRT3, MIP, PEBP4, VTA1, CAPN7, MEP1B, TSPAN31, RAP2C, GPT, CAMK1D,
CD34, HCN3, EFL1, EEF2, NCKIPSD, IMPDH1, BORA

Low expression (607):
ANKRD23, SLC25A42, ST18, C7orf25, FBLIM1, OTUD4, METTL8, SULF2, EEF1G, SUCO, SEC63, FCGR2B, CD53, SLC38A10, CCNG1, SAMD5, DNAJC4, MRGPRG, MAU2, ZHX2, RTL6, TSNAX, TOMM6, CYBB, WIPF1,
LXN, MCRIP1, RNASE1, LACC1, SAYSD1, MICAL1, ENOX1, WBP4, NEDD8, ECT2, MAF1, RHOBTB2, CASP7, CCNJ, P3H3, ESYT2, TEX38, NCOA3, VPS52, MAMDC2, KRI1, NME4, MEGF6, NDUFS4, BACE1,
SPMAP1, ILK, CCL2, SETX, FAP, ITM2B, CCDC89, SPATA2, DVL1, NAGA, FEM1B, IFT38, LLGL2, SPAM1, CABP5, TAFA3, INMT, TFCP2L1, ADNP2, DLGAP4, OXCT1, ZBTB11, SRPX2, ATG13, ANAPC16,
CUL7, PRKRIP1, CDCA3, NPEPPS, DCAF13, RPRM, CYP17A1, ADAMTSL1, LSR, APH1B, EMSY, ALAS1, LIMA1, MRPL27, TDP1, SECISBP2L, LECT2, HSD17B12, CUL2, HSD17B10, ZNF280D, RPL11, BCL2L2, PTPDC1, MCFD2,
MLF2, ELMO2, ZBTB22, IER3IP1, HIF3A, PLOD2, BANP, MADD, BBS9, NME7, MICOS10, DOLPP1, ATP6V1F, APPL2, GNPAT, TMED7, EMC2, EXT2, SNRNP35, EVC, WLS, PAPSS2, ZNF565, NAGPA, PCDHGA3,
PLPPR1, PRDX6, SQLE, RARS2, AMN1, TCEANC, RSBN1, YJU2, COQ8A, NLGN3, RCN3, PES1, ATF7IP2, ZC3H10, PSMG3, SLC30A8, IL13RA1, PLEKHG6, PSMD3, SPCS1, GOLGA2, CES4A, COL1A1, LBH, NAB1,
SUMO2, NIPAL2, SERPINA1, ATAD1, ADPGK, SAPCD2, SDCCAG8, STAT6, NEURL3, DCAF12, LRWD1, ABRAXAS1, PYGO1, CLCA1, AGXT, STXBP2, DLG5, FMO1, DHX16, SLC20A2, ZNF91, CBY1, MND1, ZNF397, ZDHHC23,
OR52I2, SNAI1, GPR142, WIPI2, ELAPOR1, FLAD1, ARHGEF6, CHCHD5, RNH1, RFLNB, SNRNP25, MAST3, ARAF, PIGN, INTS4, ACAT1, R3HDM2, FIRRM, NR2F1, TMEM212, PCDHGC3, P4HA1, VCF1, RDH5, MIS12,
ARIH2, KL, F3, TMEM119, PAPOLG, TMEM82, CXorf66, PMM2, TRAFD1, LYSMD4, KBTBD7, CFB, FKBP1A, PHF13, TAPBPL, BEX4, TMCO6, POMGNT1, SBDS, PKM, KANSL1, SLTM, SLC39A1, YTHDF3, IVNS1ABP,
DOHH, SETDB1, ASPSCR1, FSHR, TMEM132A, RNFT2, SLC25A19, SETD4, VMAC, NADSYN1, ZNF296, CCNY, RNF24, PPRC1, GABRA1, B3GAT1, SUZ12, NLRP5, RIN1, ZNF346, MTFR1L, FERRY3, XYLT2, SERGEF, PNP,
API5, COL22A1, SNX15, GRID2, FBXW5, GRK3, RIPK3, HCFC2, GPR33, SUCLG2, NT5C2, SMAGP, NRARP, DNAH5, PXDN, TXNDC2, CTDSPL2, MTERF4, FOXN2, TUSC1, KMT5B, CCDC28A, DZIP3, IRF5, ARHGEF26,
ACYP1, TRPT1, ETF1, CNPY4, ZNF334, SLC2A13, ABHD16B, KLF15, EDNRB, PARVG, MACROH2A1, NXPH3, ALDH6A1, JPH2, CDIPT, SMTNL2, DHRS7B, NECTIN2, ARFGAP3, UBE2H, CNOT6L, MATN4, LRP1, COMMD3-BMI1, DGKG,
RPL22, CHAC2, SSR3, ZFPM2, RUFY4, JADE2, SHANK2, NCBP3, TRMT44, RETN, CHD3, PACSIN1, INHA, MED29, ATF5, SYNGR1, ACADVL, TWF2, PNLIPRP2, CSTF3, PTK2, CNOT10, APIP, HSPBP1, RAG2,
SCNN1A, EPCAM, CCDC116, AUP1, PARP8, AQP3, CHAF1A, SYBU, PCOLCE, CRIP1, MYCBPAP, NR2C2, EXOSC10, ZNF467, CLPS, TMEM222, NEDD1, SYNE2, MMADHC, EDN1, CATSPER1, VPS26A, LZTR1, OSBPL3, EGFL7,
MTIF2, SDK2, DCLRE1A, NARS2, ARMC10, SRSF10, SELENOW, SENP6, RGMA, ZNF219, ZNF354A, CLEC18B, KLHL28, DGKA, TMEM164, ZNF593, RBPMS, RLN1, ITGBL1, ALDH18A1, QRFPR, LRPAP1, RPS21, GRIN2B, SLC46A3,
GPR21, CLPP, SLC66A2, PTOV1, RPGR, ARID4A, RIPK2, TAFA2, MYOD1, APOLD1, ING2, AGFG1, RING1, MAPK4, ZNF644, PTPN4, FERMT1, CES3, UBE2A, DDAH1, RCBTB1, DDX20, ADGRD1, ACAD8, KMO,
WDR83, RARG, VPS45, LPO, PIK3C2G, SYTL4, REL, FAM174C, FIS1, TRPV4, WFIKKN2, CHCHD6, NEIL3, RHBDL1, SLC6A3, CST8, SETD3, LTC4S, SLC16A2, WDR26, TMEM220, BCL7A, PDX1, SENP3, PTPRN2,
MTMR10, RAD18, SKIC8, NUP153, ACSS3, CYP11A1, SMC1B, PROX1, HNRNPU, DAZAP2, SND1, SGIP1, LEMD2, CDC42EP2, TMEM177, LRFN5, ZBTB10, RLF, LIPN, THAP7, ASPH, SELENON, FILIP1, SMARCC2, MPHOSPH6,
SLC1A3, NOTO, TBC1D20, TMEM200A, KDM4B, UCP2, TNNT1, C1QC, EPM2AIP1, UHRF2, RPS15, ARID3B, ZNF280B, ODAD2, ZC3HAV1, PUM2, LRFN2, TRIM17, THBS2, VPS37D, ADAM29, TAOK1, DARS2, SACK1C, SORCS3,
MICOS13, CTDSP2, CDK17, KCNU1, SELL, CALHM2, TRAM1, COMMD3, TMEM17, HSPA4, MMRN1, ZFP92, SLC6A19, CRYBG2, SRSF6, PDE5A, UBE2T, SERTM1, ANAPC13, SH3RF1, FERMT2, SMIM8, SPATS2, EXOC3, GPX8,
SLC26A11, WDR73, AHR, FREM1, LTAP1, CCL25, GARNL3, CASQ2, SLC16A13, MRGPRX4, PARP6, SMPD4, WDR17, LRRK2, APOB, IGFBP5, SYT9, LURAP1, IL10RB, PBX2, GAPVD1, RILPL2, CD79A, FAH, TEX9,
SMAP1, AGO3, HECA, NOL4L, CLDN10, SPG21, TLE2, DSN1, ACAD10, SPINDOC, PISD, LIN37, TTYH1, H2BC17, TM9SF3, CREG1, NIM1K, BIRC7, A3GALT2, CSNK2A1, FGD4, MAP4K1, AMZ2, ADIPOQ, UNKL,
PALM, C5orf46, NUCKS1, HSD3B7, GAL3ST2, GAST, L3MBTL3, ADAMTS10, SUSD1, TTC8, RAC1, GPR12, PLEKHA4, TMEM154, WFS1, NACC1, TNPO2, UBXN2A, VTI1B, PRPS2, XRCC4, VHL, IL34, BAIAP2, RIPOR2,
RETREG2, FGD5, TBX6, LAMB1, ARHGEF5, CTNND1, CCDC117, QSOX2, PPP1R11, MLST8, TIMM29, SNX24, GRN, BTNL2, NUDC, SLC2A12, COL8A2, SHTN1, TGFB1, CAND2, LRRC3B, NDEL1, UBR3, CPS1, POP1,
OAF, UBE4A, UQCRC2, LTV1, LRCH2, ANAPC4, SFSWAP

Gene list: r9 part of trigeminal transition zone
